specification of anterior mesonephric tubule identity (GO:0072168)
Mus musculus, miEAA, GO Annotations indirect mature

microRNAs (3):
- mmu-miR-17-5p
- mmu-miR-155-5p
- mmu-miR-20a-5p
